Organism: Homo sapiens
Source: Alliance of Genome Resources disease annotations
Evidence codes: IAGP association of genotype and phenotype; IEA electronic annotation; IEP expression pattern

Associated genes (8):
- SDHB (succinate dehydrogenase complex iron sulfur subunit B): implicated via orthology, IEA based on SDH2 (Sce), sdhb (Dre), sdhb-1 (Cel) | implicated, IAGP PMID:11404820
- SDHAF3 (succinate dehydrogenase complex assembly factor 3): implicated via orthology, IEA based on SDH7 (Sce)
- SDHC (succinate dehydrogenase complex subunit C): implicated via orthology, IEA based on Sdhc (Mmu), mev-1 (Cel) | implicated, IAGP PMID:11062460
- SDHA (succinate dehydrogenase complex flavoprotein subunit A): implicated via orthology, IEA based on SDH1 (Sce)
- CDKN1B (cyclin dependent kinase inhibitor 1B): implicated via orthology, IEA based on Cdkn1b (Rno)
- SDHAF2 (succinate dehydrogenase complex assembly factor 2): implicated via orthology, IEA based on SDH5 (Sce)
- SDHD (succinate dehydrogenase complex subunit D): implicated via orthology, IEA based on SDH4 (Sce), SHH4 (Sce), Sdhd (Mmu) | implicated, IAGP PMID:10657297
- VEGFA (vascular endothelial growth factor A): marker, IEP PMID:20030694

Further genes annotated to more specific terms (2):
DLST, SLC25A11

Disease: paraganglioma
A pheochromocytoma that arises in extraadrenal sympathetic ganglia.
Identifier: DOID:0050773
Synonyms: CBT1; chemodectoma; chemodectomas; Extra-Adrenal Paraganglioma; Extra-Adrenal Paragangliomas; extra-adrenal sympathetic paraganglioma
Parent terms: is a autosomal dominant disease; is a pheochromocytoma
Child terms with annotated genes: Carney-Stratakis syndrome (3); Hereditary Paraganglioma-Pheochromocytoma Syndromes (7)
